Compound: Beta-D-Glucose
Species: Homo sapiens
Database: Probes & Drugs

Targets (8):
- INHA (inhibin subunit alpha): inhibitor
- GANAB (glucosidase II alpha subunit): inhibitor
- AMY2: inhibitor
- GCK (glucokinase): inhibitor
- PTGS1 (prostaglandin-endoperoxide synthase 1): inhibitor
- GAA (alpha glucosidase): inhibitor
- PYGM (glycogen phosphorylase, muscle associated): inhibitor
- GANC (glucosidase alpha, neutral C): inhibitor
